Transcription factor: NFATC2 (nuclear factor of activated T cells 2)
Species: Homo sapiens
Database: ChEA3 tissue library, innate immunity
Content: genes co-expressed with the factor in samples of this tissue

Co-expressed genes (300):
KNTC1 SLFN13 NUP210 ITGA4 KIF20B STIL RAVER2 CS SLC7A6 PRR11 SEPTIN6 CNN2 RUMY3 CHAF1A RPL4 SRPK1 MCM8 R3HDM1 NCAPD2 TICRR ATAD2 KNL1 GTSF1 BRCA1 POLQ
RP11-325P15.1 SF3B3 MIS18BP1 RBL1 VARS1 BRI3BP POLE TOP2A RFWD3 MKI67 ANAPC1 GINS1 KMT5A LBR NUP155 TMPO ARF3 MCM4 THEM4 ASPM MPHOSPH9 SHCBP1 NUP205 CKAP2 GMPS
KIF11 RP11-551L14.8 AURKA SKA3 MCM6 DDX27 ESPL1 NUP153 PTMA PRPF8 MAP4K1 RPL6 TTK NCAPD3 PARPBP NLRP6 BAZ1B PRAC2 HOXB4 DEK KIF14 BAG2 NFATC3 TTF2 PDLIM1
BUB1 CIP2A PABIR2 KIF2C CENPN TRDC RUMY2 TPX2 TESPA1 USP10 RP11-381E24.1 RP11-599J14.2 CCDC68 ORC1 SIGLEC29P ZNRF2P2 ANAPC5 CCDC18 NEK2 CYB5B PGAM5 PRC1 SIGLEC28P FOXM1 INTS8
BUB1B CDC25A SGO2 RAD54L ZMYND8 CDCA2 PA2G4 ROR2 TRMT6 KPNA2 IFITM5 TFDP1 TRDJ3 OXCT2 HMMR ARHGEF6 CSE1L NUF2 UBAP2L AC108463.2 CDCA8 NDC1 INPP5D PBK NUP107
IKZF1 DTL FANCA TCOF1 HCAR1 TDP1 DHX9 RNF44 NUSAP1 DLX1 HEATR1 TPD52 PRKDC TCL1B UTP4 PPHLN1 BLM ZGRF1 NAT10 BCLAF1 RUMY4 PLK1 MCM3 ZNF789 TRDJ2
PRPF19 KLRC4-KLRK1 FANCI UTP20 PSME3 EPRS1 MCM7 CEP55 TRRAP SFMBT2 NCAPG CTD-2207O23.3 CCT3 ESCO2 TMEM156 E2F8 CERKL LCT XRN2 SLC29A2 SKA1 PRMT2IP DEPDC1 CDC6 PLK4
TIMELESS MCM10 C12orf75 TOP1MT RP11-326C3.4 DIAPH1 NCAPG2 DUSP5P1 MDC1 RPL7A DDX11 CCAR1 ONECUT2 TMEM97 WWP2 UBE2T DDX46 NELFCD ANLN DDX21 MND1 AK2 PAICS AMBN PIP5K1A
PLEKHH1 CEP85 CENPF ADAMTS18 MNX1 TERT AKNA FBL TMC8 ESYT2 ZNF107 RP11-415I12.2 UBE2C IGLL1 SNX18P7 TCL1A MAD2L1 TUBA8 NUP160 APAF1 SASS6 EIF3C MTMR12 ARHGAP11A SKAP1
EPB41L2 TSPOAP1 B3GALNT2 SNRPA TPM3 FLT3 U2SURP NEIL3 EIF3E TRAP1 BRIX1 RFC3 RPL19 RP11-540B6.3 CRACR2A FAM81A PKN3 NKD2 BORA INCENP GCSHP5 AC005682.6 GTSE1 FAM111B DDX18
RBBP7 SERHL2 AMMECR1 MT-CO1 SRP72 RPS3 RPS6 DNM1L RAN SCAF11 DNAJC12 MTDH CEP83 TRDJ4 FBXO41 NOP9 CHN2 RPL3 PDCD11 DNA2 TUBB CENPE TERF2 POLA1 SPAG5
NBPF13P WNT10B MYBL2 CNOT1 NOM1 RPL7 BAIAP2L1 RPL12P10 KIF18A RPLP0 RPS8 AHCTF1 CDCA7 FKBP1A KIFC1 NUP37 RP11-22B23.2 AVPR2 ERCC6L FCRLA NCBP1 DLG1 CKAP2L MTFR2 POLR1B
